Organism: Drosophila melanogaster
Source: Alliance of Genome Resources disease annotations
Evidence codes: IEA electronic annotation

Associated genes (1):
- Pss (Phosphatidylserine synthase): implicated via orthology, IEA based on PTDSS1 (Hsa)

Disease: Lenz-Majewski hyperostotic dwarfism
A syndrome characterized by intellectual disability, sclerosing bone dysplasia, distinct craniofacial, dental, cutaneous and distal-limb anomalies that has material basis in heterozygous mutation in the PTDSS1 gene on chromosome 8q22.1.
Identifier: DOID:0111507
Synonyms: delayed closure of fontanel, proximal symphalangism, prominent cutaneous veins,mental retardation, and progressive skeletal sclerosis; Lenz-Majewski hyperostosis syndrome; Lenz-Majewski syndrome; LMHD; multiple congenital anomalies, mental retardation, and progressive skeletal sclerosis; PTDSS1-RELATED CONDITION
Parent terms: is a autosomal dominant disease; is a bone development disease; is a intellectual disability; is a syndrome; is a Multiple Abnormalities
